Disease: Aortic coarctation
Species: Homo sapiens
Database: DisGeNET, all sources
UMLS: C0003492
Class: Congenital Abnormality

Score 0.1 to 0.3 (65):
ACE, JAG1, NOTCH1, PTPN11, MCTP2, GATA5, BRAF, BUB1, BUB1B, NKX2-5, DHCR7, FGFR1, FLI1, GATA4, GATA6, GDF1, GJA5, GJA8, GLI3, HRAS, KRAS, SMAD4, SMAD6, MEIS2, MMP2,
MMP14, NRAS, PAH, PPP1CB, MAP2K1, PTH1R, RAP1A, RAP1B, RPS19, SOS2, SRY, TALDO1, TBX1, NR2F2, KDM6A, WT1, ZNF148, KMT2D, LZTR1, ARID1A, TRRAP, BUB3, TRIP13, CEP57, MED12,
PUF60, SPECC1L, TGDS, WDPCP, DYNC2LI1, MKS1, CHD7, STRA6, CRELD1, EHMT1, TRAF7, UBE3B, NKX2-6, AMER1, RNU4ATAC

Score below 0.1, mostly text-mined (23):
ARSD, EDN1, AVSD1, AGT, AGTR1, CAD, FOXC1, IL13, LGALS3, MAS1, MYH6, PRKCA, PRKCB, TBX5, TRPM2, MATR3, NPTXR, ACE2, UBL5, TBL1Y, PRRT2, DSG4, MIR378A
